Organism: Mus musculus
Source: miEAA, GO Annotations indirect mature

microRNAs (21):
- mmu-miR-10a-5p
- mmu-miR-10b-5p
- mmu-miR-1195
- mmu-miR-1199-5p
- mmu-miR-124-3p
- mmu-miR-298-5p
- mmu-miR-3066-5p
- mmu-miR-3082-5p
- mmu-miR-3089-5p
- mmu-miR-339-5p
- mmu-miR-376c-3p
- mmu-miR-453
- mmu-miR-466b-3p
- mmu-miR-466c-3p
- mmu-miR-466l-3p
- mmu-miR-466p-3p
- mmu-miR-665-3p
- mmu-miR-706
- mmu-miR-709
- mmu-miR-804
- mmu-miR-876-5p

microRNA set: mono-olein transacylation activity (GO:0051264)
